increased protein level during cellular response to hydroxyurea
Schizosaccharomyces pombe, PomBase single-locus phenotype annotations

A cell phenotype observed in the vegetative growth phase of the life cycle in which the amount of protein measured in a cell during a cellular response to hydroxyurea is higher than normal. Total protein or a specific protein may be affected.

Identifier: FYPO:0004189
Synonyms: increased protein level during cellular response to HU; increased protein level during cellular response to hydroxyurea during vegetative growth
Parent terms: is a increased protein level during vegetative growth

Genes whose perturbation gives this phenotype (7):
- hst4 (histone deacetylase, Sirtuin family, NAD-dependent Hst4): hst4-4SA (amino_acid_mutation, Not assayed or wild type, Western blot assay) PMID:34608864
- cdc13 (G2/M B-type cyclin Cdc13): cdc13+ (wild_type, Knockdown, Western blot assay) PMID:12093738
- cds1 (replication checkpoint kinase cds1): cds1delta (deletion, microscopy) PMID:15347659
- cdc10 (DNA-binding transcription factor, MBF transcription factor complex subunit Cdc10): cdc10-129 (amino_acid_mutation, Not assayed or wild type, Western blot assay) PMID:8799851
- cdt2 (WD repeat protein Cdt2): cdt2delta (deletion, western blot used in manual assertion) PMID:16252005
- hht2 (histone H3 h3.2): hht2-K56R (amino_acid_mutation, Not assayed or wild type, Western blot assay) PMID:34608864
- ddb1 (protein Ddb1): ddb1delta (deletion, Western blot assay) PMID:16407242; ddb1delta (deletion, Western blot assay) PMID:24652833
